# mmu-miR-201-5p

Organism: Mus musculus
Source: Enrichr library miRTarBase 2017
Set type: experimentally supported targets of a microRNA
Resource: http://mirtarbase.mbc.nctu.edu.tw/

Genes (22):
- Airim (AFG2 interacting ribosome maturation factor)
- Ccdc85a (coiled-coil domain containing 85A)
- Ccna2 (cyclin A2)
- Dph6 (diphthamine biosynthesis 6)
- Ehbp1 (EH domain binding protein 1)
- Fbxl14 (F-box and leucine-rich repeat protein 14)
- Gata5 (GATA binding protein 5)
- Lrrc3 (leucine rich repeat containing 3)
- Lypd1 (Ly6/Plaur domain containing 1)
- Mcm5 (minichromosome maintenance complex component 5)
- Mob3c (MOB kinase activator 3C)
- Ms4a15 (membrane-spanning 4-domains, subfamily A, member 15)
- Nrsn1 (neurensin 1)
- Rdh16 (retinol dehydrogenase 16)
- Cd36 (CD36 molecule)
- Siral2 (SIR2 antiphage like 2)
- St3gal2 (ST3 beta-galactoside alpha-2,3-sialyltransferase 2)
- Tecpr2 (tectonin beta-propeller repeat containing 2)
- Thnsl1 (threonine synthase-like 1 (bacterial))
- Tmem170b (transmembrane protein 170B)
- Wdfy1 (WD repeat and FYVE domain containing 1)
- Zyg11b (zyg-ll family member B, cell cycle regulator)
